# regulation of cell motility (GO:2000145)

Organism: Homo sapiens
Source: miEAA, GO Annotations indirect mature

microRNAs (492):
hsa-miR-4662b hsa-miR-8082 hsa-miR-3184-5p hsa-miR-4657 hsa-miR-144-5p hsa-miR-146a-5p hsa-miR-6894-5p hsa-miR-548g-5p hsa-miR-4789-5p hsa-miR-2861 hsa-miR-17-3p hsa-miR-6848-5p hsa-miR-5091 hsa-miR-1-5p hsa-miR-588 hsa-miR-373-5p hsa-miR-203a-3p hsa-miR-8073 hsa-miR-2355-5p hsa-miR-4643 hsa-miR-6790-3p hsa-miR-1298-5p hsa-miR-548aj-5p hsa-miR-5011-5p hsa-miR-337-3p
hsa-miR-142-3p hsa-miR-561-5p hsa-miR-2276-5p hsa-miR-515-5p hsa-miR-3606-3p hsa-miR-26a-2-3p hsa-miR-6891-3p hsa-miR-502-3p hsa-miR-4446-5p hsa-miR-107 hsa-miR-501-3p hsa-miR-185-5p hsa-miR-219a-2-3p hsa-miR-526b-5p hsa-miR-6759-5p hsa-miR-1245a hsa-miR-593-3p hsa-miR-19a-3p hsa-miR-30a-3p hsa-miR-4763-3p hsa-miR-6090 hsa-miR-3134 hsa-miR-6892-3p hsa-miR-6499-3p hsa-miR-3663-3p
hsa-miR-7855-5p hsa-miR-3672 hsa-miR-124-3p hsa-miR-29a-3p hsa-miR-93-5p hsa-miR-20b-5p hsa-miR-4426 hsa-miR-300 hsa-miR-4524b-3p hsa-miR-200a-3p hsa-miR-548e-5p hsa-miR-581 hsa-miR-4697-5p hsa-miR-301a-5p hsa-miR-8485 hsa-miR-548v hsa-miR-23b-3p hsa-miR-621 hsa-miR-7853-5p hsa-miR-4495 hsa-miR-513a-3p hsa-miR-548aq-3p hsa-miR-26a-1-3p hsa-miR-125b-5p hsa-miR-193b-3p
hsa-miR-155-5p hsa-miR-185-3p hsa-miR-3138 hsa-miR-490-3p hsa-miR-4753-3p hsa-miR-3130-5p hsa-let-7a-5p hsa-miR-6838-5p hsa-miR-5008-5p hsa-miR-137-3p hsa-miR-138-5p hsa-miR-8079 hsa-miR-2054 hsa-miR-4751 hsa-miR-6077 hsa-miR-129-2-3p hsa-miR-4482-5p hsa-miR-335-5p hsa-miR-1972 hsa-miR-3690 hsa-miR-6791-3p hsa-miR-6867-5p hsa-miR-4423-3p hsa-miR-9500 hsa-miR-4769-5p
hsa-miR-6768-5p hsa-miR-425-3p hsa-miR-4680-3p hsa-miR-218-5p hsa-miR-106b-5p hsa-miR-4654 hsa-miR-6768-3p hsa-miR-6815-5p hsa-miR-6825-5p hsa-miR-548ah-3p hsa-miR-6516-3p hsa-miR-1237-5p hsa-let-7b-5p hsa-miR-660-3p hsa-miR-6761-5p hsa-miR-380-3p hsa-miR-190a-3p hsa-miR-6891-5p hsa-miR-548am-3p hsa-miR-221-3p hsa-miR-6515-3p hsa-miR-2682-5p hsa-miR-5739 hsa-miR-205-5p hsa-miR-1910-3p
hsa-miR-5698 hsa-miR-4454 hsa-miR-1304-3p hsa-miR-4491 hsa-miR-6795-3p hsa-miR-6736-3p hsa-miR-4310 hsa-miR-211-5p hsa-miR-134-5p hsa-miR-765 hsa-miR-504-3p hsa-miR-3118 hsa-miR-4688 hsa-miR-584-3p hsa-miR-4672 hsa-miR-6797-5p hsa-miR-449b-5p hsa-miR-5195-3p hsa-miR-424-5p hsa-miR-4421 hsa-miR-22-3p hsa-miR-4761-5p hsa-miR-486-3p hsa-miR-4534 hsa-miR-6511a-5p
hsa-miR-195-5p hsa-miR-548k hsa-miR-1237-3p hsa-miR-6813-5p hsa-miR-449a hsa-miR-147a hsa-miR-4747-5p hsa-miR-4755-3p hsa-miR-888-5p hsa-miR-1248 hsa-miR-5007-3p hsa-miR-1208 hsa-miR-607 hsa-miR-215-5p hsa-miR-6846-5p hsa-miR-5187-3p hsa-miR-519e-5p hsa-miR-6870-5p hsa-miR-149-5p hsa-miR-4795-5p hsa-miR-3135b hsa-miR-6868-5p hsa-miR-125a-5p hsa-miR-4718 hsa-miR-6843-3p
hsa-miR-548ae-3p hsa-miR-4695-5p hsa-miR-6879-5p hsa-miR-4296 hsa-miR-6787-5p hsa-miR-192-5p hsa-miR-6870-3p hsa-miR-548s hsa-miR-4714-5p hsa-miR-302c-5p hsa-miR-6861-3p hsa-miR-4722-3p hsa-miR-6857-3p hsa-miR-646 hsa-miR-129-5p hsa-miR-4662a-5p hsa-miR-3911 hsa-miR-6802-5p hsa-miR-4322 hsa-miR-126-3p hsa-miR-484 hsa-miR-30b-5p hsa-miR-6131 hsa-miR-1179 hsa-miR-6893-5p
hsa-miR-222-3p hsa-miR-767-5p hsa-miR-4724-5p hsa-miR-6855-3p hsa-miR-3179 hsa-miR-6801-5p hsa-miR-574-5p hsa-miR-139-5p hsa-miR-504-5p hsa-miR-5695 hsa-miR-3908 hsa-miR-761 hsa-miR-642a-5p hsa-miR-1976 hsa-miR-573 hsa-miR-19b-3p hsa-miR-2681-3p hsa-miR-4254 hsa-miR-302f hsa-miR-4750-3p hsa-miR-494-3p hsa-miR-4430 hsa-miR-548x-3p hsa-miR-891a-3p hsa-miR-4696
hsa-miR-6809-3p hsa-miR-625-3p hsa-miR-3136-5p hsa-miR-135a-5p hsa-miR-6796-5p hsa-miR-3622b-5p hsa-miR-183-3p hsa-miR-4300 hsa-miR-8054 hsa-miR-378a-5p hsa-miR-6868-3p hsa-miR-920 hsa-miR-15b-5p hsa-miR-6865-5p hsa-miR-551b-5p hsa-miR-188-3p hsa-miR-1266-3p hsa-miR-6716-3p hsa-miR-6874-5p hsa-miR-6760-3p hsa-miR-3941 hsa-miR-7854-3p hsa-miR-4717-5p hsa-miR-4282 hsa-miR-548j-3p
hsa-miR-548av-5p hsa-miR-548aw hsa-miR-7111-5p hsa-miR-371a-5p hsa-miR-1-3p hsa-miR-16-1-3p hsa-miR-122-5p hsa-miR-663a hsa-miR-4439 hsa-miR-6726-5p hsa-miR-378a-3p hsa-miR-4648 hsa-miR-5587-5p hsa-miR-4781-5p hsa-miR-371b-5p hsa-miR-6818-3p hsa-miR-5196-3p hsa-miR-548x-5p hsa-miR-3685 hsa-miR-10b-5p hsa-miR-3688-3p hsa-miR-644a hsa-miR-6848-3p hsa-miR-6836-5p hsa-miR-5692a
hsa-miR-34b-5p hsa-miR-892b hsa-miR-302b-5p hsa-miR-6778-3p hsa-miR-6778-5p hsa-miR-4513 hsa-miR-942-5p hsa-miR-379-3p hsa-miR-4999-5p hsa-miR-4279 hsa-miR-519d-5p hsa-miR-583 hsa-miR-148b-3p hsa-miR-3613-5p hsa-miR-519d-3p hsa-miR-4723-5p hsa-miR-339-5p hsa-miR-195-3p hsa-miR-140-3p hsa-miR-3121-5p hsa-miR-3688-5p hsa-miR-7849-3p hsa-miR-6887-3p hsa-miR-3682-5p hsa-miR-497-5p
hsa-miR-624-5p hsa-miR-7851-3p hsa-miR-4455 hsa-miR-491-3p hsa-miR-15b-3p hsa-miR-6808-5p hsa-miR-342-3p hsa-miR-7847-3p hsa-miR-122-3p hsa-miR-26a-5p hsa-miR-5692b hsa-miR-491-5p hsa-miR-6782-3p hsa-miR-4524a-3p hsa-miR-7109-3p hsa-miR-603 hsa-miR-548c-3p hsa-miR-3159 hsa-miR-29c-3p hsa-miR-5582-3p hsa-miR-616-5p hsa-miR-143-5p hsa-miR-329-3p hsa-miR-372-5p hsa-miR-7154-3p
hsa-miR-4693-3p hsa-miR-455-3p hsa-miR-5692c hsa-miR-5006-3p hsa-miR-6827-5p hsa-miR-3619-5p hsa-miR-766-5p hsa-miR-27b-3p hsa-miR-885-3p hsa-miR-605-5p hsa-miR-92a-3p hsa-miR-8055 hsa-miR-4265 hsa-miR-30a-5p hsa-miR-548aj-3p hsa-miR-548b-3p hsa-miR-302d-5p hsa-miR-5196-5p hsa-miR-21-5p hsa-miR-4647 hsa-miR-6085 hsa-miR-4793-5p hsa-miR-200b-3p hsa-miR-4797-3p hsa-miR-4418
hsa-miR-7157-5p hsa-miR-202-5p hsa-miR-423-5p hsa-miR-29b-3p hsa-miR-1207-5p hsa-miR-6895-3p hsa-miR-6821-3p hsa-miR-10a-5p hsa-miR-7106-5p hsa-miR-6826-3p hsa-miR-4492 hsa-miR-148a-3p hsa-miR-6881-3p hsa-miR-520f-5p hsa-miR-16-5p hsa-miR-513c-3p hsa-miR-4264 hsa-miR-7-1-3p hsa-miR-3928-3p hsa-miR-6871-3p hsa-miR-34b-3p hsa-miR-584-5p hsa-miR-509-3-5p hsa-miR-615-3p hsa-miR-20a-5p
hsa-miR-500b-3p hsa-miR-498-5p hsa-miR-3671 hsa-miR-744-5p hsa-miR-5682 hsa-miR-6072 hsa-miR-6747-3p hsa-miR-320a-3p hsa-miR-3616-5p hsa-miR-6132 hsa-miR-512-5p hsa-miR-4799-3p hsa-miR-4256 hsa-miR-384 hsa-miR-4701-5p hsa-miR-509-5p hsa-miR-5588-5p hsa-miR-4291 hsa-miR-34c-5p hsa-miR-17-5p hsa-miR-939-3p hsa-miR-4779 hsa-miR-3915 hsa-miR-4511 hsa-miR-1284
hsa-miR-155-3p hsa-miR-5001-5p hsa-miR-548n hsa-miR-26b-5p hsa-miR-34a-5p hsa-miR-1277-5p hsa-let-7c-3p hsa-miR-200c-3p hsa-miR-6879-3p hsa-miR-132-3p hsa-miR-34a-3p hsa-miR-4488 hsa-miR-4799-5p hsa-miR-5681a hsa-miR-30e-5p hsa-miR-191-5p hsa-miR-3922-5p hsa-miR-1537-5p hsa-miR-1303 hsa-miR-6501-3p hsa-miR-362-3p hsa-miR-186-5p hsa-miR-15a-5p hsa-miR-548f-5p hsa-miR-6789-5p
hsa-miR-103a-3p hsa-miR-4326 hsa-miR-452-5p hsa-miR-6081 hsa-miR-187-5p hsa-miR-105-5p hsa-miR-5693 hsa-miR-506-3p hsa-miR-670-3p hsa-miR-649 hsa-miR-3173-3p hsa-miR-7152-5p hsa-miR-30d-5p hsa-miR-5699-3p hsa-miR-3187-3p hsa-miR-3667-5p hsa-miR-5591-5p hsa-miR-221-5p hsa-miR-214-5p hsa-miR-340-5p hsa-miR-30c-5p hsa-miR-4498 hsa-miR-3621 hsa-miR-4660 hsa-miR-570-3p
hsa-miR-1468-3p hsa-miR-3202 hsa-miR-6507-5p hsa-miR-6513-3p hsa-miR-6864-3p hsa-miR-6780a-3p hsa-miR-4294 hsa-miR-6727-3p hsa-miR-1236-3p hsa-miR-27a-3p hsa-miR-922 hsa-miR-451b hsa-miR-4753-5p hsa-miR-5197-5p hsa-miR-4720-5p hsa-miR-1233-5p hsa-miR-6743-5p hsa-miR-145-5p hsa-miR-511-3p hsa-miR-203a-5p hsa-miR-4508 hsa-miR-411-3p hsa-miR-301b-5p hsa-miR-5093 hsa-miR-3663-5p
hsa-miR-216b-5p hsa-miR-8064 hsa-miR-6773-3p hsa-miR-214-3p hsa-miR-541-5p hsa-miR-7111-3p hsa-miR-762 hsa-miR-6829-3p hsa-miR-449c-5p hsa-miR-7-5p hsa-miR-6757-3p hsa-miR-4435 hsa-miR-4755-5p hsa-miR-1908-5p hsa-miR-940 hsa-miR-4725-5p hsa-miR-3652
